Organism: Saccharomyces cerevisiae S288C
Source: Gene Ontology annotations
Aspect: molecular function
Evidence codes: IBA biological aspect of ancestor; IDA direct assay; IEA electronic annotation; ISS sequence or structural similarity

Genes annotated directly (2):
- DED81: enables, IDA PMID:9605503; IEA; IBA
- SLM5: enables, IDA PMID:9030748; IEA; ISS; IBA

GO term: asparagine-tRNA ligase activity
Catalysis of the reaction: L-asparagine + ATP + tRNA(Asn) = AMP + Asn-tRNA(Asn) + diphosphate + 2 H+.
Identifier: GO:0004816
Synonyms: asparaginyl-tRNA synthetase activity
Parent terms: is a aminoacyl-tRNA ligase activity
